JRK (Homo sapiens): relations recorded in curated interaction databases

JRK interacts with ALAS1 (IntAct/BioGRID) [PMID 32296183]; BAG3 (BioGRID) [PMID 23824909]; BYSL (IntAct/BioGRID) [PMID 32296183]; C2CD6 (IntAct/BioGRID) [PMID 32296183]; CALM1 (BioGRID) [PMID 33961781]; CALM2 (BioGRID) [PMID 33961781]; CALM3 (BioGRID) [PMID 33961781]; CCDC136 (BioGRID) [PMID 32296183]; CCDC57 (IntAct/BioGRID) [PMID 32296183]; CDC37 (IntAct/BioGRID) [PMID 32296183]; CNKSR3 (IntAct/BioGRID) [PMID 32296183]; CTNNB1 (IntAct) [PMID 21399610]; DCAF15 (BioGRID) [PMID 31452512]; DOT1L (BioGRID) [PMID 35850772]; FAM161A (IntAct/BioGRID) [PMID 32296183]; FBXO17 (IntAct/BioGRID) [PMID 32296183]; GOLGA6L9 (IntAct/BioGRID) [PMID 32296183]; HSF2BP (IntAct/BioGRID) [PMID 32296183]; IFRD2 (IntAct/BioGRID) [PMID 32296183]; KDM1A (IntAct/BioGRID) [PMID 32296183]; KPNA1 (BioGRID) [PMID 33961781]; KPNA6 (IntAct/BioGRID) [PMID 32296183]; LDOC1 (IntAct/BioGRID) [PMID 32296183]; LGALS14 (IntAct/BioGRID) [PMID 32296183]; MKI67 (IntAct/BioGRID) [PMID 26949251].
JRK interacts with MTUS2 (IntAct/BioGRID) [PMID 32296183]; PDZD4 (IntAct/BioGRID) [PMID 32296183]; PICK1 (IntAct/BioGRID) [PMID 32296183]; PRICKLE1 (IntAct/BioGRID) [PMID 32296183]; PRNP (BioGRID) [PMID 36543142]; PYGO2 (IntAct) [PMID 21399610]; TCF7L2 (IntAct) [PMID 21399610]; TFIP11 (IntAct/BioGRID) [PMID 32296183]; TPM4 (IntAct/BioGRID) [PMID 32296183]; TRIM23 (IntAct/BioGRID) [PMID 32296183]; TRIM41 (IntAct/BioGRID) [PMID 32296183]; TRIP10 (IntAct/BioGRID) [PMID 32296183]; TSGA10 (IntAct/BioGRID) [PMID 32296183]; TXK (IntAct/BioGRID) [PMID 32296183]; USP2 (IntAct/BioGRID) [PMID 32296183]; UTP14C (IntAct/BioGRID) [PMID 32296183]; VWA5A (IntAct/BioGRID) [PMID 28514442, 33961781]; ZBTB8A (IntAct/BioGRID) [PMID 32296183]; ZNF343 (IntAct/BioGRID) [PMID 32296183]; ZNF417 (IntAct/BioGRID) [PMID 32296183]; ZNF620 (IntAct/BioGRID) [PMID 32296183]; ZNF629 (IntAct/BioGRID) [PMID 32296183]; ZNF655 (IntAct/BioGRID) [PMID 32296183]; ZRANB1 (IntAct/BioGRID) [PMID 32296183].